Organism: Sus scrofa
Source: Gene Ontology annotations
Aspect: biological process
Evidence codes: IBA biological aspect of ancestor; IEA electronic annotation

Genes annotated directly (4):
- SLC1A6 (solute carrier family 1 member 6): involved in, IEA
- SLC1A2 (solute carrier family 1 member 2): involved in, IBA
- SLC1A3 (solute carrier family 1 member 3): involved in, IBA; IEA
- SLC1A1 (solute carrier family 1 member 1): involved in, IEA

GO term: L-glutamate import across plasma membrane
The directed movement of L-glutamate from outside of a cell, across the plasma membrane and into the cytosol.
Identifier: GO:0098712
Synonyms: L-glutamate import into cell; L-glutamate(1-) import into cell
Parent terms: is a L-glutamate transmembrane transport; is a amino acid import across plasma membrane
